# autosomal recessive intellectual developmental disorder 46

Organism: Xenopus tropicalis
Source: Alliance of Genome Resources disease annotations
Evidence codes: IEA electronic annotation

An autosomal recessive intellectual developmental disorder that has material basis in homozygous mutation in the NDST1 gene on chromosome 5q33.

Associated genes (1):
- ndst1 (N-deacetylase/N-sulfotransferase (heparan glucosaminyl) 1): implicated via orthology, IEA based on NDST1 (Hsa)

Identifier: DOID:0081210
Synonyms: intellectual disability, autosomal recessive 46; mental retardation, autosomal recessive 46; MRT46; NDST1-RELATED CONDITION
Parent terms: is a autosomal recessive intellectual developmental disorder
